Histone core D
Homo sapiens, Enrichr library Pfam InterPro Domains

Set type: genes whose proteins contain a domain or belong to a family
Resource: ftp://ftp.ebi.ac.uk/pub/databases/interpro/

Genes (44):
H3-4, H2BC3, H4C7, H2AJ, H3C13, H2AC11, H2AC18, H2BC21, H2AC4, H2AB1, H2BW2, H2BC26, H2BC15, H2AC7, H2BC17, IPR007125, SOS1, H2BC5, H2BC11, H2BC13, LOC440093, MACROH2A1, H3C7, H2AB3, H4C14,
H2AC1, H3-3B, H2BC12, MACROH2A2, H2AC25, H2BW1, H2AC14, H2AZ2, H2BC9, H2AC12, H2BC14, CENPA, H2AC6, H2BC18, H2AX, H2AZ1, H2BC1, H2AC20, H2AC21
